Organism: Homo sapiens
Source: ChEA3 tissue library, liver
Content: genes co-expressed with the factor in samples of this tissue

Co-expressed genes (300):
KANSL1L, PPP1R12B, RC3H1, ASH1L, OTUD4, PHC3, PUM2, PROX1, MON2, MAP3K2, HMCN1, ARHGEF12, ZBTB37, SP1, NHLRC2, XRN1, SLC16A7, ATXN7, MTR, YTHDC2, RICTOR, SPG11, RNF169, CDC42BPA, FARP2,
MARF1, RAPGEF5, ZNF621, PURA, NCOA2, PPP4R3B, ITPR2, ASXL2, PKHD1, ZNF264, RAB11FIP1P1, ZBTB44, NF1, ZNF562, PDZD8, CLOCK, ZNF507, ZBTB41, SETX, UBR3, BRD10, KCTD3, ZNF704, ATP13A3, SLC4A4,
VPS13C, VCPIP1, SYNJ1, SCAF11, EPHA3, FGFR2, BRAF, MED13, PPP1R15B, SPEF2, ITSN2, UHMK1, BDP1, QKI, ZNF623, BICRAL, TRIP11, ZBTB20, ZNF37A, VPS13B, PCF11, SETD2, DMTF1, USF3, CPEB4,
ZFHX4, ZKSCAN8, LNPEP, DICER1, EGLN1, ZNF33A, TACC1, ZFC3H1, UBN2, FAM120C, RASAL2, CARF, EDEM3, B4GALNT2, ZC3H11A, LPP, RAB3GAP2, AAK1, SELENOI, ATR, LARP4, SLC30A1, PCM1, LMBRD2, PPFIBP1,
ZSCAN30, MIA3, ARNT, RP11-274B21.1, TNRC6A, GIGYF2, CCNT2, PREPL, PARP14, POGZ, INO80D, SMAD4, CCDC125, BMPR2, PIK3AP1, SMAD5, SMC5, CLASP2, LATS1, RAB21, ZDHHC21, UTP25, MKLN1, WDR35, NIPBL,
RP11-568G11.4, ZMYND11, ABI2, ANGEL2, CNOT6L, PTAR1, RALGAPA1, RAPGEF6, MAP4K3, ZCCHC14, PSD3, AFF4, NR5A2, KRIT1, DNAH14, UBR2, PCNX1, LRRC18, LPGAT1, GTF2A1, CREBRF, ERBIN, WDR26, ARHGAP12, WDR7,
ERC1, USP34, USP6NL, APC, RNF19A, NFAT5, ANKHD1, PHF3, REV3L, ATG2B, EIF2AK2, GATAD2B, ARID4B, BIRC6, GOLGB1, SHPRH, FNDC3A, PURB, HGF, ATRX, BRWD1, FGD4, ZNF37BP, ATXN1, AHCTF1,
MARK3P1, MSL2, MAGI3, RALGPS2, AKAP11, KANSL1, TNRC6B, AGO3, XIAP, ZBED6, ZBTB33, KIAA0825, KLF12, LCLAT1, KMT2C, TBCK, ZSWIM6, FHIP2A, EEA1, TASOR2, VPS13D, AL162151.3, UBE2CP3, ZCCHC2, ITGA1,
DDX6, MTMR12, CFAP69, ZNF736, ZNF493, ZNF141, STRN, CAMK4, DOP1A, SFT2D2, MPDZ, ICE2, ZNF24, DENND11, PRP4K, GPRASP1, RERG, RP11-619A10.1, MAST4, FRS2, MDM4, WASHC4, BICC1, DRC3, KDM5A,
CEP120, ITGA9, DMXL1, CLASP1, FCHO2, FNIP1, CFLAR, OR52B6, INTU, RCOR3, DGKH, C2CD5, NUCKS1, MLLT10, LRP6, REV1, RP11-536C10.3, MPV17L, N4BP2L2, ZNF407, RNF213, NFIB, EEIG2, ZNF780B, ARID2,
RALGAPA2, CDK13, ZNF33B, ZKSCAN1, ZNF280D, MRTFB, ATXN3, TRAPPC8, HIVEP1, KMT2A, ATAD2B, ZFYVE16, PEAK1, CLINT1, CCNT1, PTPRB, TIGD1, KCTD9P4, BCLAF1, TGOLN2, NAIP, NAA25, ZNF800, ADAMTSL3, RBBP6,
SETD7, FAM13B, PRRC2C, RNF152, EVC, NCOA3, LYST, CELF1, MAPK8, MBTD1, ZMAT1, DDX3P1, NR2C2, NPIPB4, CHD9, UNC80, HELB, SECISBP2L, FBXL4, TAF1, USP9X, SPEN, FCHSD2, CPED1, VNN1

Transcription factor: ELK4 (ETS transcription factor ELK4)
